Lipid-binding serum glycoprotein, C-terminal
Homo sapiens, Harmonizome dataset InterPro Predicted Protein Domain Annotations

Link: https://www.ebi.ac.uk/interpro/entry/IPR001124
Set type: protein domain
Association: protein-protein domain associations by sequence similarity to domain signatures
Measurement: association by computational motif search

Genes (10):
BPI, BPIFB1, LBP, CETP, BPIFB2, BPIFB3, BPIFB6, BPIFB4, BPIFC, PLTP
